Compound: SILODOSIN
Species: Homo sapiens
Database: Probes & Drugs

Targets (24):
- HTR2B (5-hydroxytryptamine receptor 2B): biochemical pActivity 5.68
- HRH1 (histamine receptor H1): biochemical pActivity 5.45
- ADRA1D (adrenoceptor alpha 1D): antagonist; biochemical pActivity 7.8; cellular pActivity 7.88
- ADRA2B (adrenoceptor alpha 2B): biochemical pActivity 6.11
- HTR1D (5-hydroxytryptamine receptor 1D): biochemical pActivity 7.04
- SLC6A3 (solute carrier family 6 member 3): biochemical pActivity 4.73
- DRD3 (dopamine receptor D3): biochemical pActivity 7.23
- ADRA2A (adrenoceptor alpha 2A): biochemical pActivity 5.89; cellular pActivity 5.0
- ADRB2 (adrenoceptor beta 2): biochemical pActivity 7.48; cellular pActivity 6.67
- PTGS1 (prostaglandin-endoperoxide synthase 1): biochemical pActivity 4.82
- ADRA1A (adrenoceptor alpha 1A): antagonist; biochemical pActivity 9.9; cellular pActivity 8.63; drug target
- HTR1A (5-hydroxytryptamine receptor 1A): biochemical pActivity 7.92
- DRD2 (dopamine receptor D2): biochemical pActivity 6.0
- SCN5A (sodium voltage-gated channel alpha subunit 5): biochemical pActivity 4.2; cellular pActivity 4.2
- OPRM1 (opioid receptor mu 1): biochemical pActivity 5.48
- KCNH2 (potassium voltage-gated channel subfamily H member 2): biochemical pActivity 5.09; cellular pActivity 4.6
- DRD1 (dopamine receptor D1): biochemical pActivity 4.97
- HTR7 (5-hydroxytryptamine receptor 7): biochemical pActivity 6.32
- ADRA2C (adrenoceptor alpha 2C): biochemical pActivity 6.44
- KCNH7 (potassium voltage-gated channel subfamily H member 7): blocker
- HTR1B (5-hydroxytryptamine receptor 1B): biochemical pActivity 6.43
- DRD4 (dopamine receptor D4): biochemical pActivity 5.8
- KCNH6 (potassium voltage-gated channel subfamily H member 6): blocker
- ADRA1B (adrenoceptor alpha 1B): antagonist; biochemical pActivity 7.1; cellular pActivity 6.6
